motor neuron migration
Sus scrofa, Gene Ontology annotations

The orderly movement of a motor neuron from one site to another. A motor neuron is an efferent neuron that passes from the central nervous system or a ganglion toward or to a muscle and conducts an impulse that causes movement.

Identifier: GO:0097475
Parent terms: is a neuron migration
Child terms with annotated genes: spinal cord motor neuron migration (1)
Aspect: biological process
Evidence codes: IEA electronic annotation; ISS sequence or structural similarity

Genes annotated directly (2):
- NRP1 (neuropilin 1): involved in, IEA
- VEGFA (vascular endothelial growth factor A): involved in, IEA; ISS

Further genes annotated to more specific terms (1):
LHX1
